# GO0030534 adult behavior

Organism: Homo sapiens
Source: miEAA, miRWalk GO mature

microRNAs (29):
- hsa-miR-1-3p
- hsa-miR-100-5p
- hsa-miR-10b-5p
- hsa-miR-124-3p
- hsa-miR-1303
- hsa-miR-130a-3p
- hsa-miR-133b
- hsa-miR-16-5p
- hsa-miR-196a-5p
- hsa-miR-199a-3p
- hsa-miR-204-5p
- hsa-miR-206
- hsa-miR-218-5p
- hsa-miR-23b-3p
- hsa-miR-26b-5p
- hsa-miR-30a-5p
- hsa-miR-31-5p
- hsa-miR-320a-3p
- hsa-miR-335-5p
- hsa-miR-340-5p
- hsa-miR-34a-5p
- hsa-miR-34b-3p
- hsa-miR-34b-5p
- hsa-miR-34c-5p
- hsa-miR-449a
- hsa-miR-449b-5p
- hsa-miR-562
- hsa-miR-92a-3p
- hsa-miR-93-3p
